ZNF25 (zinc finger protein 25)
Homo sapiens, ChEA3 tissue library, prostate

Content: genes co-expressed with the factor in samples of this tissue

Co-expressed genes (300):
ZNF33BP1, CCDC7, HECTD2, ARHGAP12, AL356053.1, INSYN2A, RP11-420K10.1, TTC17, ZNF33A, RP11-474D14.2, NUDT13, RP11-157K17.5, RP11-162G10.1, RP11-142C4.5, DDX10P1, BBIP1, ZNF438, CACNB2, ZNF33B, PLXDC2, RP11-258C19.4, ZEB1, RP11-380G5.3, AC024067.1, LRRC18,
CTD-3236F5.1, BTBD18, EPC1, KLHDC1, ZMYND11, RP11-332O19.2, RP11-677N16.1, PBX1, RP11-351O1.3, ZBTB37, TRDMT1, RP11-517P14.7, B3GALT2, TDRD3, SORCS1, RUFY2, PDSS1P1, CFAP70, DNAJC24, FRA10AC1, RP11-494K3.2, POU5F1P5, NDUFA3P2, KRABD5, HNRNPA3P9,
RP11-631M21.7, EIF4A2P2, SHLD2P2, CACYBPP1, ACADSB, AP000857.2, AKT3, RP11-317F20.2, PCF11, RP11-549L6.2, OR10V3P, KMT5B, TIMM10B, PHF21A, RSF1, CABCOCO1, TATDN1P1, TAS2R14, RP11-472I20.6, SDHCP2, ZNF10, EDEM3, RP11-365D23.4, CYCSP34, KATNBL1P2,
EIF4A1P8, RBM4B, CTB-1144G6.5, OGA, SBF2, MS4A14, FNBP4, TET1, RP4-635A23.3, SDCBPP1, RPL5P30, XXBAC-B562F10.11, SSX13P, MTCO1P1, PRELID1P3, TAS2R30, PDCD4, AC018463.4, OR52B6, SF3A3P1, FAM13C, RPL23AP22, OR11L1, MS4A7, GVINP1,
RP11-484D2.3, OR51J1, HIPK3, CTD-2381F24.1, OR2X1P, BTBD8, AK3P5, TRIM13, MTND3P22, NHLRC3, CTD-2010I16.1, YY1P1, MS4A6E, ARL4AP1, MDM4, OR51B2, RPL35AP23, RC3H1, RGS1, RP11-137L10.5, HNRNPRP1, ATP6V1G1P4, USP47, GCSAML, ASH1L,
NRBF2P5, RPL39P26, RP11-183E9.2, SPI1, CTD-2325K12.1, TRIM66, RP11-91P24.1, ENTPD1, ANGPTL1, NEBL, GLYATL1P1, RNFT1P2, MTMR10, OR5P1P, ARL5AP2, CCSER2, LHX4, RP5-916O11.3, SEC61A2, FCHSD2, OR51T1, RBM17P4, EIF4A1P11, RPL12P31, PPP1R1AP1,
RP11-91P24.3, MYSM1, RP11-452K12.6, RP11-119F7.3, RP1-145M24.1, OR51I2, RP11-142C4.4, MMP26, RP11-301M17.2, RP11-397P13.7, OR51H2P, CC2D2B, OR51B8P, FAM186A, HNRNPA1P76, RP11-691F15.1, OR51C4P, OR51F2, SAXO4, SLC18A1, OR52H1, RP11-568G11.5, RP11-438N5.4, BTRC, RP11-259F16.3,
RP11-167N4.4, NBPF2P, RP11-797J4.1, NDUFA8P1, CTD-2384B9.1, CH25H, RP11-481A20.10, CCDC186, RAC1P7, NOTCH2NLA, BANF1P3, AP002381.2, RP11-697H9.5, TRIM44, PHACTR2P1, LDHAL6FP, RP11-613F22.6, RP11-707G14.8, OR51N1P, RP11-255B23.1, RP11-293G6__B.8, RP11-351O1.4, RAB11FIP2, GPR18, DIXDC1,
GLYATL1P4, PTPN5, ZNF487, MAP6, UBQLN3, TNPO1P1, COX6CP15, OR52I1, YPEL5P2, DCLK1, RP11-504G3.4, RP11-8L18.2, OR51A6P, OR51A8P, GLYATL1B, NUTF2P5, CYCSP28, CDC42P1, ESRRG, AC092881.1, OR51G1, ABCA5, OR51H1, OR14K1, N4BP2L2,
CD5, ELOBP4, OR51F5P, RP11-399K21.5, SFR1P1, PHB1P9, DRC5, PPIAP30, SYT15, MS4A18, IGKV1OR10-1, RGS5, RP4-640E24.1, CSGALNACT2, NSUN6, RP11-713H12.2, OR2T35, MAGOH2P, PFN1P2, OR51I1, STK38L, OR51A3P, OR52M1, OR51A10P, MPP7,
RP11-205A8.3, SOX6, TTLL7, OR7M1P, BMS1P1, SOX5, RP1-102G20.2, TUT4, OR51R1P, FAM111A, MS4A2, ZNF846, WAC, ZNF224, KIN, RP11-326C3.16, RP11-432I13.6, RIMKLB, FAM163A, RP11-208P4.1, NHLRC2, EBF3, IFIT1B, MROH9, HMGB1P7,
CEP290, LDHAL6A, CFAP43, APOBEC4, SERBP1P5, DNM3, SENP7, TBC1D12, RPL12P29, RP3-406A7.5, ANKRD30BP3, PTBP2, RORA, RP11-295P9.2, AMN1, RP11-504P24.3, POLI, PPP1R12B, GPR183, RP11-8L18.3, TMOD2, OR52J1P, RP11-349G13.1, KLRC1, TRAF5
